# AKAP8 (A-kinase anchoring protein 8)

Organism: Homo sapiens
Source: ChEA3 tissue library, retina
Content: genes co-expressed with the factor in samples of this tissue

Co-expressed genes (300):
RAE1, DHX38, MRGBP, HNRNPL, IDH3B, CSTF2, HNRNPM, THOC2, DIDO1, NKRF, TRMT6, FASTKD5, POLA1, CFAP298, UBE2G2, EIF4A3, PDHA1, SAFB2, EWSR1, PGK1, DHX35, PCNA, DDX3X, C19orf44, RBMX2,
UPF3B, XRCC6, ESF1, MKKS, HNRNPA1P16, FN3KRP, STAT5B, ZNF263, RBM39, NONO, CCDC43, GID8, ZNF324, TSR1, GPKOW, GLOD4, RPA1, PRELID3B, PHF20, POLR2C, DKC1, SAFB, NOP56, PSME3IP1, KIZ,
DDX42, WDR45B, FTSJ1, POLR3E, CTNNBL1, HDHD5, PPP5C, PDRG1, BTBD3, GCDH, RAB9A, NELFCD, CTC-471F3.5, ATF4, EID2, RTF2, TAF4, HNRNPH2, ADARB1, UBA2, LAS1L, ACTG1P10, MBD1, YWHAE, FAM199X,
ZNF749, GZF1, LSM14A, CRKL, RTL10, PIM2, ZMYND8, PSMD7, LIG1, ACTR5, MIS18A, PANK2, RP11-810P12.1, OFD1, RBM12, RUNDC1, ZBED1, CRK, MRPL39, FAM156A, CTC-429P9.4, CH17-38B12.4, ZNF227, PDCD5, CRNKL1,
MCM3AP, SNRNP70, CTCF, SLC25A14, GPATCH1, SSTR1, PDPK1, PCNT, PRDX3P1, SON, COIL, HMGXB4, TIMM29, NAE1, ZNF622, DNAJC8, LONRF3, GTPBP3, POLR3F, ZNF792, ELP5, GLYR1, EOLA2, ZFHX3, MPRIP,
DTD1, DSN1, HOXC13, PKP3, ZNF550, ARFGAP3, NXT1, RRN3, RBBP6, KMT5C, RPL3, MLLT6, STRA13, MRPS26, AKAP8L, CLASRP, PRDM15, NR2F6, FUBP3, RRM1, SPECC1L, TTC19, LSM14B, OXCT1, MMGT1,
DUSP9, TOMM22, RLIM, DNAJC7, ATRX, DDX23, ZXDB, RPRD1B, GJB3, HTATSF1, RGL4, CD70, LGALS9B, NUP50, TMEM106C, ATRN, HOXC10, ZNF700, HNRNPF, LEO1, PIN4, DIP2A, SCML1, RBBP7, CBX8,
CCT8, HES7, ILF3, STUM, AKAP1, RNPS1, SPIN3, AVPR2, MFAP1, MRM3, CYB5B, DDX27, TCF20, VPS35, MALT1, RP11-599B13.9, SUGP1, ASXL1, RNF113A, OSER1, GAPDHS, SKOR1, CTD-2139B15.1, HOXC6, CTC1,
VBP1, SPINK6, CLDN7, CIAO2B, NAA20, BRD1, CHAF1A, ANP32A, AC087762.1, EIF2S3, LY6K, AATF, GRIPAP1, FOXN1, PSCA, SNRPD3, FAM50A, ZNF823, PFDN2, TAFAZZIN, ELAC2, ZNF337, NR2C2AP, DLG3, PAGE1,
HOXA11, PIAS4, S100P, ALOX12B, YTHDF1, RP11-470B22.1, ARMCX5, ZNF41, C19orf33, GLP2R, MYPN, URI1, WDR44, TNFSF9, NDRG1, MAGEB2, KCNK15, DGCR8, KDM5C, C11orf86, RPS24P17, POU2AF2, MFSD12, AC087163.2, HOXA13,
MAU2, HOXC5, AFG3L1P, CT83, NDEL1, ALPI, PRMT1, SUZ12, KRI1, AKAP8P1, ALPP, RPRD1A, ZNF799, CRTC3, TCFL5, MISP, PNKDP1, MRPS34, DNMT3L, MRPS35P3, ALPG, CTD-2583A14.10, RP3-406C18.1, MAGEB6, HAUS5,
ZFX, ZNF146, HNRNPA1P33, HOXA10-HOXA9, GLA, VCF1, DPM1, GNAS, ATP5MC1P6, ENPP7, DNTTIP1, UBL4A, DDX5, SUGP2, PSMD10, MAGEA3, DPH1, NCOA5, H3C9P, MAGEA9, ZNF507, EBP, EID2B, BRCC3, MBD2
